Organism: Gallus gallus
Source: miRDB v6.0
Method: targets predicted by MirTarget, scored from 50 to 100; a score above 80 is most likely real

Predicted targets, score 80 to 90 (32):
ABHD13, ARIH2, C12orf75, CA5A, CAMK1G, CAPZB, CBFA2T3, CEP170, EIF4H, EPHA4, FAM53A, GEN1, GTF2F2, IQSEC1, JMY, KCNH5, KSR1, MASP1, MOXD1, NEUROD1, PARVB, PDE4D, PIK3CB, PLXNA2, PPM1K,
RAB43, SPIRE1L, STRN3, STX18, THEMIS, TPCN2, WBSCR17

Predicted targets, score 90 to 100 (5):
- TOMM70 (translocase of outer mitochondrial membrane 70)
- MOCS1 (molybdenum cofactor synthesis 1)
- C2orf49 (C2orf49 homolog)
- FHOD3 (formin homology 2 domain containing 3)
- GLYR1 (glyoxylate reductase 1 homolog)

Transcript models since retired from RefSeq, score 80 or more (26):
- XM_015287902
- XM_015299047
- XM_015293210
- XM_015284265
- XM_015282353
- XM_015282357
- XM_015299046
- XM_015282354
- XM_015277592
- XM_015278179
- XM_015287631
- XM_015278174
- XM_015278175
- XM_015299045
- XM_015283805
- XM_015284266
- XM_015278177
- XM_015278173
- XM_015284267
- XM_015277070
- XM_004937253
- XM_015292642
- XM_015278819
- XM_015297107
- XM_015278178
- XM_015278176

microRNA: gga-miR-1614-5p
